Disease: bone resorption disease
Species: Homo sapiens
Database: Alliance of Genome Resources disease annotations
Description: A bone remodeling disease that results in an abnormal decrease of bone density or mass.
Identifier: DOID:0080011
Synonyms: Bone Resorption; Bone Resorptions; Osteoclastic Bone Loss; Osteoclastic Bone Losses
Parent terms: is a bone disease; is a bone remodeling disease
Child terms with annotated genes: cherubism (1); osteoporosis (83); Osteolysis (7)
Evidence codes: IAGP association of genotype and phenotype; IEA electronic annotation; IMP mutant phenotype

Associated genes (24):
- ACE2 (angiotensin converting enzyme 2): marker via orthology, IEA based on Ace2 (Rno)
- ACP5 (acid phosphatase 5, tartrate resistant): marker via orthology, IEA based on Acp5 (Rno)
- AGTR1 (angiotensin II receptor type 1): marker via orthology, IEA based on Agtr1a (Rno)
- AGTR2 (angiotensin II receptor type 2): marker via orthology, IEA based on Agtr2 (Rno)
- ALPL (alkaline phosphatase, biomineralization associated): marker via orthology, IEA based on Alpl (Rno)
- CTSK (cathepsin K): marker via orthology, IEA based on Ctsk (Rno)
- CXCL1 (C-X-C motif chemokine ligand 1): marker via orthology, IEA based on Cxcl3 (Rno)
- CXCL2 (C-X-C motif chemokine ligand 2): marker via orthology, IEA based on Cxcl3 (Rno)
- CXCL3 (C-X-C motif chemokine ligand 3): marker via orthology, IEA based on Cxcl3 (Rno)
- IFNL1 (interferon lambda 1): implicated, IMP PMID:32488049
- IL10 (interleukin 10): marker via orthology, IEA based on Il10 (Rno)
- IL1B (interleukin 1 beta): marker via orthology, IEA based on Il1b (Rno)
- IL6 (interleukin 6): marker via orthology, IEA based on Il6 (Rno)
- ITGAV (integrin subunit alpha V): marker via orthology, IEA based on Itgav (Rno)
- MAS1 (MAS1 proto-oncogene, G protein-coupled receptor): marker via orthology, IEA based on Mas1 (Rno)
- MMP2 (matrix metallopeptidase 2): marker via orthology, IEA based on Mmp2 (Rno) | implicated, IAGP PMID:16542393; IAGP
- MMP9 (matrix metallopeptidase 9): marker via orthology, IEA based on Mmp9 (Rno)
- OSCAR (osteoclast associated Ig-like receptor): marker via orthology, IEA based on Oscar (Rno)
- PPARG (peroxisome proliferator activated receptor gamma): marker via orthology, IEA based on Pparg (Rno)
- TNF (tumor necrosis factor): marker via orthology, IEA based on Tnf (Rno)
- TNFRSF11A (TNF receptor superfamily member 11a): marker via orthology, IEA based on Tnfrsf11a (Rno)
- TNFRSF11B (TNF receptor superfamily member 11b): marker via orthology, IEA based on Tnfrsf11b (Rno)
- TNFSF11 (TNF superfamily member 11): marker via orthology, IEA based on Tnfsf11 (Rno)
- VTN (vitronectin): marker via orthology, IEA based on Vtn (Rno)

Further genes annotated to more specific terms (83):
- ACE (angiotensin I converting enzyme)
- AGER (advanced glycosylation end-product specific receptor)
- AR (androgen receptor)
- ATP6V1H (ATPase H+ transporting V1 subunit H)
- BANF1 (barrier to autointegration nuclear assembly factor 1)
- BANF2 (BANF family member 2)
- BAX (BCL2 associated X, apoptosis regulator)
- BCL2 (BCL2 apoptosis regulator)
- BGLAP (bone gamma-carboxyglutamate protein)
- BMP15 (bone morphogenetic protein 15)
- BMP2 (bone morphogenetic protein 2)
- CALCR (calcitonin receptor)
- CFTR (CF transmembrane conductance regulator)
- CIITA (class II major histocompatibility complex transactivator)
- COL1A1 (collagen type I alpha 1 chain)
- COL1A2 (collagen type I alpha 2 chain)
- COPB2 (coat protein complex I subunit beta 2)
- CSH1 (chorionic somatomammotropin hormone 1)
- CSH2 (chorionic somatomammotropin hormone 2)
- CSHL1 (chorionic somatomammotropin hormone like 1)
- CXCR4 (C-X-C motif chemokine receptor 4)
- CYP17A1 (cytochrome P450 family 17 subfamily A member 1)
- CYP19A1 (cytochrome P450 family 19 subfamily A member 1)
- DSPP (dentin sialophosphoprotein)
- ESR1 (estrogen receptor 1)
- ESR2 (estrogen receptor 2)
- FGF23 (fibroblast growth factor 23)
- FOXL1 (forkhead box L1)
- GC (GC vitamin D binding protein)
- GH1 (growth hormone 1)
- GH2 (growth hormone 2)
- GHR (growth hormone receptor)
- GOLM1 (golgi membrane protein 1)
- GSR (glutathione-disulfide reductase)
- GSTP1 (glutathione S-transferase pi 1)
- HIF1A (hypoxia inducible factor 1 subunit alpha)
- ID4 (inhibitor of DNA binding 4)
- IFNGR1 (interferon gamma receptor 1)
- IGF1 (insulin like growth factor 1)
- IGF1R (insulin like growth factor 1 receptor)
- IGF2 (insulin like growth factor 2)
- IGFBP3 (insulin like growth factor binding protein 3)
- IL1A (interleukin 1 alpha)
- IL1RN (interleukin 1 receptor antagonist)
- IL32 (interleukin 32)
- IRAK3 (interleukin 1 receptor associated kinase 3)
- IRS1 (insulin receptor substrate 1)
- IRS2 (insulin receptor substrate 2)
- LEP (leptin)
- LEPR (leptin receptor)
- LMNA (lamin A/C)
- LRP5 (LDL receptor related protein 5)
- MAFB (MAF bZIP transcription factor B)
- MAPK14 (mitogen-activated protein kinase 14)
- MICA (MHC class I polypeptide-related sequence A)
- MIR152 (microRNA 152)
- MMP14 (matrix metallopeptidase 14)
- MTNR1A (melatonin receptor 1A)
- MYC (MYC proto-oncogene, bHLH transcription factor)
- NFATC1 (nuclear factor of activated T cells 1)
- NHERF1 (NHERF family PDZ scaffold protein 1)
- NHERF2 (NHERF family PDZ scaffold protein 2)
- NHERF4 (NHERF family PDZ scaffold protein 4)
- NOTCH2 (notch receptor 2)
- NRIP1 (nuclear receptor interacting protein 1)
- PCNA (proliferating cell nuclear antigen)
- PDLIM4 (PDZ and LIM domain 4)
- PDZK1 (PDZ domain containing 1)
- PDZK1P1 (PDZ domain containing 1 pseudogene 1)
- PLS3 (plastin 3)
- PTGER4 (prostaglandin E receptor 4)
- PTH (parathyroid hormone)
- PTK2B (protein tyrosine kinase 2 beta)
- RUNX2 (RUNX family transcription factor 2)
- SH3BP2 (SH3 domain binding protein 2)
- SIRT1 (sirtuin 1)
- SLC10A7 (solute carrier family 10 member 7)
- SLC34A1 (solute carrier family 34 member 1)
- SLC6A14 (solute carrier family 6 member 14)
- SOD2 (superoxide dismutase 2)
- TGFB1 (transforming growth factor beta 1)
- TNFRSF1B (TNF receptor superfamily member 1B)
- VDR (vitamin D receptor)
